LAMC3 (Homo sapiens): relations recorded in curated interaction databases

LAMC3 interacts with AATF (IntAct/BioGRID) [PMID 30021884]; ANXA5 (BioGRID) [PMID 21988832]; APEX1 (BioGRID) [PMID 28986522]; CDH23 (BioGRID) [PMID 33961781]; CFB (BioGRID) [PMID 21988832]; CHD4 (IntAct/BioGRID) [PMID 30021884]; CRP (BioGRID) [PMID 21988832]; CSNK2A2 (BioGRID) [PMID 21988832]; CWC25 (BioGRID) [PMID 21988832]; CYP2E1 (BioGRID) [PMID 21988832]; DCAF15 (BioGRID) [PMID 31452512]; EEA1 (HPRD) [PMID 14613930]; EPB41L4B (BioGRID) [PMID 21988832]; FBXO2 (BioGRID) [PMID 33961781]; FRAT1 (BioGRID) [PMID 21988832]; HP (BioGRID) [PMID 21988832]; KIF1C (BioGRID) [PMID 21988832]; LAMA2 (HPRD) [PMID 10225960]; LAMB1 (BioGRID/HPRD) [PMID 10225960, 33961781]; LGMN (BioGRID) [PMID 21988832]; LY86 (BioGRID) [PMID 33961781]; NID1 (BioGRID) [PMID 33961781]; NR1H2 (IntAct/BioGRID) [PMID 21988832]; PELI2 (BioGRID) [PMID 21988832]; POT1 (BioGRID) [PMID 21988832].
LAMC3 interacts with PPP1CA (HPRD) [PMID 15231748]; PRG2 (BioGRID) [PMID 33961781]; PRKDC (IntAct/BioGRID) [PMID 30021884]; RNF11 (HPRD) [PMID 15231748]; RPL35 (IntAct/BioGRID) [PMID 21988832]; SDF2L1 (BioGRID) [PMID 33961781]; SERPINA3 (BioGRID) [PMID 21988832]; SGF29 (BioGRID) [PMID 33961781]; SLC43A3 (BioGRID) [PMID 21988832]; STAU1 (BioGRID) [PMID 30948266]; TF (BioGRID) [PMID 21988832]; TGFB1 (BioGRID) [PMID 33961781]; TGOLN2 (BioGRID) [PMID 35696571]; TMEM106B (BioGRID) [PMID 33545068]; TMTC3 (BioGRID) [PMID 33961781]; TOM1 (HPRD) [PMID 14613930]; TOP3B (BioGRID) [PMID 35748872]; TXLNA (BioGRID) [PMID 33961781]; YTHDC1 (BioGRID) [PMID 21988832]; ZNF160 (IntAct/BioGRID) [PMID 21988832].
LAMC3 is in a complex with LAMA2 (IntAct) [PMID 14681455, 17453709]; LAMA4 (IntAct) [PMID 14681455, 17453709]; LAMA5 (IntAct) [PMID 14681455, 17453709]; LAMB1 (IntAct) [PMID 14681455, 17453709]; LAMB2 (IntAct) [PMID 14681455, 17453709].